microRNA set: very long-chain fatty acid metabolic process (GO:0000038)
Species: Homo sapiens
Database: miEAA, GO Annotations indirect mature

microRNAs (320):
hsa-miR-1290, hsa-miR-6514-3p, hsa-miR-1257, hsa-miR-6134, hsa-miR-3123, hsa-miR-4638-5p, hsa-miR-4710, hsa-miR-4747-5p, hsa-miR-454-3p, hsa-miR-342-3p, hsa-miR-3165, hsa-miR-5004-3p, hsa-miR-455-3p, hsa-miR-491-5p, hsa-miR-153-5p, hsa-miR-4703-5p, hsa-miR-6499-3p, hsa-miR-6829-3p, hsa-miR-155-5p, hsa-miR-2276-3p, hsa-miR-520g-3p, hsa-miR-5003-3p, hsa-miR-6086, hsa-miR-6885-5p, hsa-miR-302b-3p,
hsa-miR-650, hsa-miR-627-3p, hsa-miR-302d-3p, hsa-miR-3122, hsa-miR-4505, hsa-miR-8485, hsa-miR-558, hsa-miR-6808-5p, hsa-miR-219b-3p, hsa-miR-499a-3p, hsa-miR-520b-3p, hsa-miR-520h, hsa-miR-372-3p, hsa-miR-6513-5p, hsa-miR-191-5p, hsa-miR-20b-5p, hsa-miR-877-3p, hsa-miR-3065-3p, hsa-miR-302c-3p, hsa-miR-302e, hsa-miR-130b-3p, hsa-miR-4485-5p, hsa-miR-4762-3p, hsa-miR-15b-5p, hsa-miR-580-3p,
hsa-miR-519d-3p, hsa-miR-301a-3p, hsa-miR-1234-3p, hsa-miR-431-5p, hsa-miR-6771-3p, hsa-miR-6791-3p, hsa-miR-5590-3p, hsa-miR-508-5p, hsa-miR-6860, hsa-miR-1307-3p, hsa-miR-205-5p, hsa-miR-590-3p, hsa-miR-769-5p, hsa-miR-7111-3p, hsa-miR-6742-5p, hsa-miR-3926, hsa-miR-520a-3p, hsa-miR-7109-5p, hsa-miR-1827, hsa-miR-363-5p, hsa-miR-4722-3p, hsa-miR-5586-5p, hsa-miR-5001-3p, hsa-miR-3074-5p, hsa-miR-5088-5p,
hsa-miR-4772-3p, hsa-miR-3609, hsa-miR-665, hsa-miR-4714-5p, hsa-miR-887-5p, hsa-miR-6847-3p, hsa-miR-6837-5p, hsa-miR-942-5p, hsa-miR-1208, hsa-miR-4682, hsa-miR-6512-3p, hsa-miR-377-5p, hsa-miR-411-5p, hsa-miR-520e-3p, hsa-miR-5189-5p, hsa-miR-4472, hsa-miR-216a-5p, hsa-miR-576-5p, hsa-miR-365b-3p, hsa-miR-4722-5p, hsa-let-7b-5p, hsa-miR-374a-5p, hsa-miR-450a-1-3p, hsa-miR-6769b-3p, hsa-miR-6811-3p,
hsa-miR-2116-3p, hsa-miR-15b-3p, hsa-miR-520c-3p, hsa-miR-612, hsa-miR-6795-5p, hsa-miR-670-3p, hsa-miR-4695-5p, hsa-miR-1910-3p, hsa-miR-6849-3p, hsa-miR-548ah-5p, hsa-miR-3913-5p, hsa-miR-636, hsa-miR-618, hsa-miR-7113-5p, hsa-miR-8074, hsa-miR-766-3p, hsa-miR-130a-3p, hsa-miR-4699-3p, hsa-miR-6891-3p, hsa-miR-6893-5p, hsa-miR-3187-5p, hsa-miR-4487, hsa-miR-16-5p, hsa-miR-5190, hsa-miR-6511a-5p,
hsa-miR-4478, hsa-miR-4276, hsa-miR-6814-5p, hsa-miR-301b-3p, hsa-miR-24-3p, hsa-miR-4437, hsa-miR-1281, hsa-miR-4318, hsa-miR-623, hsa-miR-6766-5p, hsa-miR-7152-5p, hsa-miR-4685-5p, hsa-miR-661, hsa-miR-6720-5p, hsa-miR-4768-3p, hsa-miR-20a-5p, hsa-miR-32-5p, hsa-miR-93-3p, hsa-miR-4755-5p, hsa-miR-615-3p, hsa-miR-548s, hsa-miR-3652, hsa-miR-4295, hsa-miR-4421, hsa-miR-4430,
hsa-miR-6747-3p, hsa-miR-335-5p, hsa-miR-4789-3p, hsa-miR-6788-3p, hsa-miR-4435, hsa-miR-4433a-3p, hsa-miR-7855-5p, hsa-miR-532-3p, hsa-miR-6842-3p, hsa-miR-154-5p, hsa-miR-129-5p, hsa-miR-4649-3p, hsa-miR-3151-5p, hsa-miR-4524b-3p, hsa-miR-143-5p, hsa-miR-188-3p, hsa-miR-3667-3p, hsa-miR-5094, hsa-miR-4759, hsa-miR-302a-3p, hsa-miR-1206, hsa-miR-92b-3p, hsa-miR-526b-5p, hsa-miR-6807-5p, hsa-miR-6780a-3p,
hsa-miR-5699-3p, hsa-miR-93-5p, hsa-miR-570-5p, hsa-miR-5584-3p, hsa-miR-106a-5p, hsa-miR-6727-3p, hsa-miR-216b-5p, hsa-miR-6756-5p, hsa-miR-4786-5p, hsa-miR-1293, hsa-miR-92a-3p, hsa-miR-8083, hsa-miR-605-5p, hsa-miR-214-5p, hsa-miR-135a-5p, hsa-miR-1915-3p, hsa-miR-6890-3p, hsa-miR-4267, hsa-miR-6875-3p, hsa-miR-4726-3p, hsa-miR-4723-3p, hsa-miR-6769b-5p, hsa-miR-340-5p, hsa-miR-1285-3p, hsa-miR-3908,
hsa-miR-186-3p, hsa-miR-3169, hsa-miR-302f, hsa-miR-5589-5p, hsa-miR-4659b-3p, hsa-miR-142-3p, hsa-miR-7-5p, hsa-miR-6884-5p, hsa-miR-4713-5p, hsa-miR-939-3p, hsa-miR-383-3p, hsa-miR-4672, hsa-miR-125b-2-3p, hsa-miR-373-3p, hsa-miR-4257, hsa-miR-8060, hsa-miR-3065-5p, hsa-miR-4659a-3p, hsa-miR-144-5p, hsa-miR-6745, hsa-miR-3117-3p, hsa-miR-6840-3p, hsa-miR-196a-3p, hsa-miR-4284, hsa-miR-6778-3p,
hsa-miR-3929, hsa-miR-4671-3p, hsa-miR-6748-3p, hsa-miR-3666, hsa-miR-4724-5p, hsa-miR-4665-3p, hsa-miR-499b-3p, hsa-miR-34a-5p, hsa-miR-4457, hsa-miR-2467-3p, hsa-miR-3160-3p, hsa-miR-26b-5p, hsa-miR-374b-3p, hsa-miR-3612, hsa-miR-3919, hsa-miR-548ag, hsa-miR-6768-5p, hsa-miR-5187-3p, hsa-miR-6741-5p, hsa-miR-21-5p, hsa-miR-135b-5p, hsa-miR-1228-3p, hsa-miR-3921, hsa-miR-6764-5p, hsa-miR-328-5p,
hsa-miR-192-5p, hsa-miR-619-5p, hsa-miR-3942-5p, hsa-miR-629-3p, hsa-miR-96-5p, hsa-miR-520d-3p, hsa-miR-6516-5p, hsa-miR-6748-5p, hsa-miR-4469, hsa-miR-7160-5p, hsa-miR-7107-5p, hsa-miR-195-5p, hsa-miR-4680-3p, hsa-miR-6072, hsa-miR-6776-5p, hsa-miR-485-5p, hsa-miR-3183, hsa-miR-4427, hsa-miR-10a-5p, hsa-miR-595, hsa-miR-520f-3p, hsa-miR-339-5p, hsa-miR-1304-3p, hsa-miR-5693, hsa-miR-3190-5p,
hsa-miR-548ba, hsa-miR-493-3p, hsa-miR-17-5p, hsa-miR-7977, hsa-miR-92b-5p, hsa-miR-23a-3p, hsa-miR-6769a-5p, hsa-miR-940, hsa-miR-142-5p, hsa-miR-5006-3p, hsa-miR-6741-3p, hsa-miR-656-3p, hsa-miR-6867-3p, hsa-miR-6887-5p, hsa-miR-4483, hsa-miR-4447, hsa-miR-513b-5p, hsa-miR-4263, hsa-miR-6796-5p, hsa-miR-365a-3p, hsa-miR-15a-5p, hsa-miR-4653-5p, hsa-miR-6836-3p, hsa-miR-3677-5p, hsa-miR-539-5p,
hsa-miR-4474-3p, hsa-miR-6881-3p, hsa-miR-5196-5p, hsa-miR-548ai, hsa-miR-4450, hsa-miR-6767-3p, hsa-miR-106b-5p, hsa-miR-6787-3p, hsa-miR-889-5p, hsa-miR-526b-3p, hsa-miR-6740-3p, hsa-miR-1247-3p, hsa-miR-6506-5p, hsa-miR-8055, hsa-miR-4277, hsa-miR-150-5p, hsa-miR-5787, hsa-miR-4766-3p, hsa-miR-4446-5p, hsa-miR-4775
